GO term: 3'-5' RNA helicase activity
Species: Danio rerio
Database: Gene Ontology annotations
Description: Unwinding of an RNA helix in the 3' to 5' direction, driven by ATP hydrolysis.
Identifier: GO:0034458
Synonyms: 3' to 5' RNA helicase activity; ATP-dependent 3' to 5' RNA helicase activity; ATP-dependent 3'-5' RNA helicase activity
Parent terms: is a RNA helicase activity
Aspect: molecular function
Evidence codes: IBA biological aspect of ancestor; ISS sequence or structural similarity

Genes annotated directly (2):
- supv3l1 (SUV3-like helicase): enables, ISS
- dhx40 (DEAH-box helicase 40): enables, IBA
